Organism: Homo sapiens
Source: Gene Ontology annotations
Aspect: cellular component
Evidence codes: EXP inferred from experiment; IBA biological aspect of ancestor; IC inferred by curator; IDA direct assay; IEA electronic annotation; IMP mutant phenotype; ISS sequence or structural similarity; TAS traceable author statement

Genes annotated directly (19):
- DAO (D-amino acid oxidase): is active in, IBA | located in, IDA PMID:17684499; IDA PMID:18544534; EXP PMID:20368421; IDA PMID:21679769; 5 more
- HAO2 (hydroxyacid oxidase 2): is active in, IBA | located in, IDA PMID:10777549; TAS; IEA
- HAO1 (hydroxyacid oxidase 1): located in, IDA PMID:10777549; TAS; IEA
- SCP2 (sterol carrier protein 2): located in, TAS; ISS
- POMC (proopiomelanocortin): located in, IDA (part of pituitary gland; part of Sertoli cell; part of Leydig cell; part of hepatocyte; part of dorsal root ganglion) PMID:20810565; IDA (part of pituitary gland; part of hepatocyte; part of Leydig cell; part of Sertoli cell; part of dorsal root ganglion) PMID:20810565
- AGXT (alanine--glyoxylate aminotransferase): located in, IDA PMID:22198249; IDA (part of hepatocyte) PMID:3418107; TAS
- LONP2: located in, EXP PMID:18281296; EXP PMID:22002062; TAS; IEA
- ATM (ATM serine/threonine kinase): is active in, IDA PMID:26344566 | located in, TAS; IEA
- PEX5: is active in, IDA PMID:11546814; IDA PMID:16314507; IC PMID:24662292; IDA PMID:24662292; 1 more | located in, EXP PMID:11336669; IDA PMID:11336669; EXP PMID:11546814; EXP PMID:26344566; 3 more
- ACOT8 (acyl-CoA thioesterase 8): is active in, IBA; IEA | located in, IDA PMID:10092594; IMP PMID:14709540; EXP PMID:15194431; TAS; 1 more
- MLYCD (malonyl-CoA decarboxylase): is active in, IBA | located in, TAS; ISS; IEA
- DDO (D-aspartate oxidase): is active in, IBA | located in, EXP PMID:1991137; EXP PMID:33650155; EXP PMID:37805834; TAS; 2 more
- CAT (catalase): located in, EXP PMID:21976670; EXP PMID:8769411; TAS; IEA
- PEX7: is active in, IDA PMID:11546814; IDA PMID:25538232; IBA | located in, IDA (part of skin fibroblast) PMID:11931631; IEA
- ECI2 (enoyl-CoA delta isomerase 2): is active in, IBA | located in, EXP PMID:10419495; IDA PMID:10419495; TAS; IEA
- PRDX5 (peroxiredoxin 5): located in, EXP PMID:10514471; IDA PMID:10514471; EXP PMID:10521424; EXP PMID:10751410; 1 more
- FABP1 (fatty acid binding protein 1): located in, ISS
- IDE (insulin degrading enzyme): is active in, IBA | located in, TAS; IEA
- ABCD3 (ATP binding cassette subfamily D member 3): located in, IDA PMID:9765053

Genes annotated directly: located in, TAS (21):
- CROT (carnitine O-octanoyltransferase)
- DHRS4 (dehydrogenase/reductase 4)
- GRHPR (glyoxylate and hydroxypyruvate reductase)
- NOS2 (nitric oxide synthase 2)
- ECH1 (enoyl-CoA hydratase 1)
- ACOXL (acyl-CoA oxidase like)
- EPHX2 (epoxide hydrolase 2)
- PHYH (phytanoyl-CoA 2-hydroxylase)
- ACOT2 (acyl-CoA thioesterase 2)
- GSTK1 (glutathione S-transferase kappa 1)
- GNPAT (glyceronephosphate O-acyltransferase)
- HMGCL (3-hydroxy-3-methylglutaryl-CoA lyase)
- ACAA1 (acetyl-CoA acyltransferase 1)
- AGPS (alkylglycerone phosphate synthase)
- AMACR (alpha-methylacyl-CoA racemase)
- NUDT12 (nudix hydrolase 12)
- NUDT19 (nudix hydrolase 19)
- ACOT4 (acyl-CoA thioesterase 4)
- HACL1 (2-hydroxyacyl-CoA lyase 1)
- CRAT (carnitine O-acetyltransferase)
- BAAT (bile acid-CoA:amino acid N-acyltransferase)

Genes annotated directly: located in, TAS; IEA (6):
- PAOX (polyamine oxidase)
- TYSND1
- ACOX1 (acyl-CoA oxidase 1)
- ACOX3 (acyl-CoA oxidase 3, pristanoyl)
- ACOX2 (acyl-CoA oxidase 2)
- NUDT7 (nudix hydrolase 7)

Genes annotated directly: is active in, IEA | located in, TAS (5):
- IDH1 (isocitrate dehydrogenase (NADP(+)) 1)
- CRYM (crystallin mu)
- HSD17B4 (hydroxysteroid 17-beta dehydrogenase 4)
- EHHADH (enoyl-CoA hydratase and 3-hydroxyacyl CoA dehydrogenase)
- PIPOX (pipecolic acid and sarcosine oxidase)

GO term: peroxisomal matrix
The volume contained within the membranes of a peroxisome; in many cells the matrix contains a crystalloid core largely composed of urate oxidase.
Identifier: GO:0005782
Synonyms: peroxisomal lumen
Parent terms: is a microbody lumen; part of peroxisome
